HLI 373
Homo sapiens, Probes & Drugs

Targets (4):
- LEF: biochemical pActivity 6.4
- HIF1A (hypoxia inducible factor 1 subunit alpha): biochemical pActivity 5.6
- CYP1A2 (cytochrome P450 family 1 subfamily A member 2): biochemical pActivity 5.3
- STAT6 (signal transducer and activator of transcription 6): biochemical pActivity 5.0
